Gene list: regulation of transcription elongation from RNA polymerase II promoter (GO:0034243)
Species: Caenorhabditis elegans
Database: WormEnrichr library Coexpression Predicted GO Biological Process 2018
Set type: genes predicted for the term from their co-expression with genes already linked to it

Genes (62):
- act-2 (Actin-2)
- ani-1 (Anillin-like protein 1)
- ari-1.2 (RBR-type E3 ubiquitin transferase)
- athp-2 (Bromodomain adjacent to zinc finger domain protein 1A)
- bub-3 (Mitotic checkpoint protein bub-3)
- bud-31 (Protein BUD31 homolog)
- capg-2 (CAP-G condensin subunit)
- cdk-1 (Cyclin-dependent kinase 1)
- cdl-1 (Histone RNA hairpin-binding protein)
- ctf-4 (WDHD1/CFT4 second beta-propeller domain-containing protein)
- ctr-9 (RNA polymerase-associated protein CTR9)
- cyb-1 (G2/mitotic-specific cyclin-B1)
- cyk-4 (Rac GTPase-activating protein 1)
- dpy-28 (Condensin complex subunit 1)
- dsh-2 (DiSHevelled related)
- efl-1 (E2F/DP family winged-helix DNA-binding domain-containing protein)
- ergo-1 (Piwi domain-containing protein;Piwi-like protein ergo-1)
- F13B12.1 (IWS1-like protein)
- fzy-1 (WD repeat-containing protein fzy-1)
- hcf-1 (Host cell factor homolog hcf-1)
- hcp-6 (Condensin-2 complex subunit hcp-6)
- hel-1 (Spliceosome RNA helicase DDX39B homolog)
- hsr-9 (Protein hsr-9)
- icp-1 (Inner centromere protein ARK-binding domain-containing protein)
- isw-1 (Chromatin-remodeling complex ATPase chain isw-1)
- kle-2 (Condensin-2 complex subunit kle-2)
- lex-1 (Tat-binding homolog 7)
- lin-35 (Retinoblastoma-like protein homolog lin-35)
- lin-53 (putative histone-binding protein lin-53)
- lin-65 (ML domain-containing protein;RING-type domain-containing protein;uncharacterized protein)
- mcd-1 (Modifier of cell death)
- mcm-10 (Protein MCM10 homolog)
- mcm-4 (DNA replication licensing factor mcm-4)
- mcm-7 (DNA replication licensing factor MCM7)
- mes-4 (Histone-lysine N-methyltransferase mes-4)
- mis-12 (uncharacterized protein)
- nasp-2 (Tetratricopeptide SHNi-TPR domain-containing protein)
- ndc-80 (Kinetochore protein ndc-80)
- npp-10 (Nuclear pore complex protein Nup98)
- npp-21 (TPR_MLP1_2 domain-containing protein)
- npp-8 (Nucleoporin Nup133/Nup155-like C-terminal domain-containing protein;Nucleoporin Nup133/Nup155-like N-terminal domain-containing protein;Nucleoporin_N domain-containing protein)
- nrde-3 (Nuclear RNAi defective-3 protein)
- pbrm-1 (Bromo domain-containing protein;HMG box domain-containing protein)
- pcn-1 (Proliferating cell nuclear antigen)
- phf-10 (PHD finger protein 10;PHD-type domain-containing protein)
- pole-1 (DNA polymerase epsilon catalytic subunit)
- prp-8 (Pre-mRNA-splicing factor 8 homolog)
- rnr-1 (Ribonucleoside-diphosphate reductase large subunit)
- rpa-1 (putative replication factor A 73 kDa subunit)
- sdc-1 (C2H2-type domain-containing protein;Zinc finger protein sdc-1)
- sftb-1 (Splicing factor 3B subunit 1 domain-containing protein)
- skp-1 (mammalian SKIP (Ski interacting protein) homolog)
- swsn-2.2 (SWI/SNF chromatin-remodeling accessory subunit 2)
- syf-3 (Pre-mRNA-splicing factor Syf1/CRNKL1-like C-terminal HAT-repeats domain-containing protein)
- T19H12.2 (Acidic leucine-rich nuclear phosphoprotein 32-related protein 2)
- tba-1 (Tubulin alpha chain)
- tim-1 (Protein timeless homolog)
- top-2 (DNA topoisomerase 2 top-2)
- ubr-5 (E3 ubiquitin-protein ligase UBR5)
- ung-1 (Uracil-DNA glycosylase)
- wdr-5.1 (WD repeat-containing protein wdr-5.1)
- zen-4 (Kinesin-like protein)
